# ZNF629 (zinc finger protein 629)

Organism: Homo sapiens
Source: TransmiR v3, ChIP-seq

Level 1: binding at a predicted promoter (207):
hsa-let-7a-1, hsa-let-7a-3, hsa-let-7b, hsa-let-7d, hsa-let-7f-1, hsa-mir-10395, hsa-mir-10397, hsa-mir-10400, hsa-mir-12118, hsa-mir-12119, hsa-mir-12122, hsa-mir-12128, hsa-mir-12136, hsa-mir-1237, hsa-mir-1238, hsa-mir-1244-1, hsa-mir-1244-3, hsa-mir-1255b-2, hsa-mir-1257, hsa-mir-1268b, hsa-mir-129-2, hsa-mir-1290, hsa-mir-1294, hsa-mir-1296, hsa-mir-1302-10,
hsa-mir-1302-3, hsa-mir-1306, hsa-mir-130a, hsa-mir-132, hsa-mir-146b, hsa-mir-150, hsa-mir-151a, hsa-mir-15a, hsa-mir-16-1, hsa-mir-185, hsa-mir-190b, hsa-mir-193b, hsa-mir-196b, hsa-mir-197, hsa-mir-1976, hsa-mir-199a-1, hsa-mir-212, hsa-mir-219a-1, hsa-mir-2276, hsa-mir-23a, hsa-mir-23b, hsa-mir-24-1, hsa-mir-24-2, hsa-mir-26b, hsa-mir-27a,
hsa-mir-27b, hsa-mir-28, hsa-mir-2861, hsa-mir-3122, hsa-mir-3123, hsa-mir-3124, hsa-mir-3132, hsa-mir-3143, hsa-mir-3145, hsa-mir-3150a, hsa-mir-3150b, hsa-mir-3163, hsa-mir-3178, hsa-mir-3181, hsa-mir-3183, hsa-mir-3184, hsa-mir-3185, hsa-mir-3188, hsa-mir-3194, hsa-mir-3195, hsa-mir-3202-1, hsa-mir-320e, hsa-mir-33b, hsa-mir-3613, hsa-mir-3618,
hsa-mir-3619, hsa-mir-3622a, hsa-mir-3646, hsa-mir-3654, hsa-mir-365a, hsa-mir-3661, hsa-mir-3675, hsa-mir-3908, hsa-mir-3913-1, hsa-mir-3913-2, hsa-mir-3944, hsa-mir-3960, hsa-mir-4252, hsa-mir-4257, hsa-mir-4263, hsa-mir-4311, hsa-mir-4326, hsa-mir-4425, hsa-mir-4443, hsa-mir-4486, hsa-mir-4487, hsa-mir-4492, hsa-mir-4497, hsa-mir-4499, hsa-mir-4519,
hsa-mir-4521, hsa-mir-4522, hsa-mir-4530, hsa-mir-455, hsa-mir-4638, hsa-mir-4645, hsa-mir-4648, hsa-mir-466, hsa-mir-4669, hsa-mir-4672, hsa-mir-4678, hsa-mir-4681, hsa-mir-4691, hsa-mir-4692, hsa-mir-4695, hsa-mir-4699, hsa-mir-4706, hsa-mir-4710, hsa-mir-4726, hsa-mir-4728, hsa-mir-4733, hsa-mir-4734, hsa-mir-4736, hsa-mir-4744, hsa-mir-4746,
hsa-mir-4750, hsa-mir-4757, hsa-mir-4761, hsa-mir-4763, hsa-mir-4793, hsa-mir-4794, hsa-mir-484, hsa-mir-486-1, hsa-mir-4999, hsa-mir-5001, hsa-mir-5087, hsa-mir-5093, hsa-mir-5188, hsa-mir-5194, hsa-mir-548aw, hsa-mir-548j, hsa-mir-548s, hsa-mir-5584, hsa-mir-564, hsa-mir-5696, hsa-mir-5698, hsa-mir-5699, hsa-mir-582, hsa-mir-605, hsa-mir-6077,
hsa-mir-6081, hsa-mir-6088, hsa-mir-609, hsa-mir-612, hsa-mir-6124, hsa-mir-6132, hsa-mir-615, hsa-mir-629, hsa-mir-641, hsa-mir-6506, hsa-mir-6508, hsa-mir-6510, hsa-mir-6511a-4, hsa-mir-6512, hsa-mir-6513, hsa-mir-658, hsa-mir-659, hsa-mir-670, hsa-mir-6715a, hsa-mir-6734, hsa-mir-6745, hsa-mir-6753, hsa-mir-6772, hsa-mir-6777, hsa-mir-6783,
hsa-mir-6787, hsa-mir-6791, hsa-mir-6796, hsa-mir-6801, hsa-mir-6809, hsa-mir-6815, hsa-mir-6825, hsa-mir-6843, hsa-mir-6854, hsa-mir-6858, hsa-mir-6869, hsa-mir-6871, hsa-mir-6879, hsa-mir-6880, hsa-mir-6883, hsa-mir-6889, hsa-mir-7-3, hsa-mir-7106, hsa-mir-7107, hsa-mir-7112, hsa-mir-7113, hsa-mir-7161, hsa-mir-7973-1, hsa-mir-7976, hsa-mir-8075,
hsa-mir-8085, hsa-mir-885, hsa-mir-9-1, hsa-mir-9-2, hsa-mir-922, hsa-mir-9851, hsa-mir-9898

Level 2: binding at a promoter supported by high-throughput data (138):
hsa-let-7f-2, hsa-let-7i, hsa-mir-1180, hsa-mir-1181, hsa-mir-1236, hsa-mir-1243, hsa-mir-1278, hsa-mir-1287, hsa-mir-1322, hsa-mir-140, hsa-mir-1539, hsa-mir-1825, hsa-mir-1908, hsa-mir-194-1, hsa-mir-21, hsa-mir-215, hsa-mir-22, hsa-mir-2277, hsa-mir-2278, hsa-mir-2909, hsa-mir-3064, hsa-mir-30b, hsa-mir-30c-1, hsa-mir-30d, hsa-mir-30e,
hsa-mir-3115, hsa-mir-3136, hsa-mir-3140, hsa-mir-3146, hsa-mir-3153, hsa-mir-3157, hsa-mir-3162, hsa-mir-3165, hsa-mir-3177, hsa-mir-3193, hsa-mir-3198-2, hsa-mir-320a, hsa-mir-33a, hsa-mir-3620, hsa-mir-3655, hsa-mir-3656, hsa-mir-3666, hsa-mir-3677, hsa-mir-378d-2, hsa-mir-378j, hsa-mir-3909, hsa-mir-423, hsa-mir-4306, hsa-mir-4315-1, hsa-mir-4315-2,
hsa-mir-4421, hsa-mir-4423, hsa-mir-4427, hsa-mir-4444-1, hsa-mir-4453, hsa-mir-4485, hsa-mir-4496, hsa-mir-4506, hsa-mir-4511, hsa-mir-4512, hsa-mir-4642, hsa-mir-4646, hsa-mir-4657, hsa-mir-4666a, hsa-mir-4685, hsa-mir-4690, hsa-mir-4720, hsa-mir-4721, hsa-mir-4727, hsa-mir-4730, hsa-mir-4738, hsa-mir-4741, hsa-mir-4742, hsa-mir-4756, hsa-mir-499a,
hsa-mir-5009, hsa-mir-5047, hsa-mir-5091, hsa-mir-5094, hsa-mir-544b, hsa-mir-548d-1, hsa-mir-548e, hsa-mir-548h-3, hsa-mir-548l, hsa-mir-548o-2, hsa-mir-5697, hsa-mir-583, hsa-mir-586, hsa-mir-588, hsa-mir-589, hsa-mir-593, hsa-mir-598, hsa-mir-614, hsa-mir-630, hsa-mir-635, hsa-mir-6500, hsa-mir-664a, hsa-mir-6719, hsa-mir-6758, hsa-mir-6759,
hsa-mir-6766, hsa-mir-6768, hsa-mir-6769a, hsa-mir-6781, hsa-mir-6784, hsa-mir-6790, hsa-mir-6797, hsa-mir-6802, hsa-mir-6803, hsa-mir-6804, hsa-mir-6807, hsa-mir-6816, hsa-mir-6831, hsa-mir-6832, hsa-mir-6840, hsa-mir-6857, hsa-mir-6859-3, hsa-mir-6864, hsa-mir-6865, hsa-mir-6866, hsa-mir-6875, hsa-mir-6877, hsa-mir-6884, hsa-mir-6885, hsa-mir-6886,
hsa-mir-6894, hsa-mir-6895, hsa-mir-761, hsa-mir-762, hsa-mir-7851, hsa-mir-7856, hsa-mir-8077, hsa-mir-8082, hsa-mir-877, hsa-mir-9-3, hsa-mir-940, hsa-mir-943, hsa-mir-98
